Organism: Gallus gallus
Source: Gene Ontology annotations
Aspect: molecular function
Evidence codes: IEA electronic annotation

Genes annotated directly (1):
- LOC427595 (uncharacterized LOC427595): enables, IEA

GO term: D-arabinitol 2-dehydrogenase activity
Catalysis of the reaction: D-arabinitol + NAD+ = D-ribulose + H+ + NADH.
Identifier: GO:0047038
Parent terms: is a oxidoreductase activity, acting on the CH-OH group of donors, NAD or NADP as acceptor
